# response to vitamin B6

Organism: Rattus norvegicus
Source: Gene Ontology annotations
Aspect: biological process
Evidence codes: IEA electronic annotation; IEP expression pattern; ISO sequence orthology

Any process that results in a change in state or activity of a cell or an organism (in terms of movement, secretion, enzyme production, gene expression, etc.) as a result of a vitamin B6 stimulus. Vitamin B6 encompasses pyridoxal, pyridoxamine and pyridoxine and the active form, pyridoxal phosphate.

Genes annotated directly (4):
- Alpl (alkaline phosphatase, biomineralization associated): involved in, IEA; ISO
- Enpp1 (ectonucleotide pyrophosphatase/phosphodiesterase 1): involved in, ISO
- Kynu (kynureninase): involved in, ISO
- Serpina3n (serpin family A member 3N): involved in, IEP PMID:21462331

Identifier: GO:0034516
Parent terms: is a response to vitamin; is a response to nitrogen compound; is a response to oxygen-containing compound
